# ventral triple row

Organism: Drosophila melanogaster
Source: FlyBase phenotype annotations (phenotypic class, or the anatomical structure affected)

Genes whose perturbation gives this phenotype (2):
- Psc (Posterior sex combs): Psc<hs.PS> PMID:8313990
- Su(z)2 (Suppressor of zeste 2): Su(z)2<hs.PS> PMID:8313990
